Organism: Drosophila melanogaster
Source: Gene Ontology annotations
Aspect: cellular component
Evidence codes: HDA high-throughput direct assay; IDA direct assay; IEA electronic annotation

Genes annotated directly (4):
- sls (sallimus): located in, IDA PMID:17316686; IEA
- Lmpt (Limpet): located in, HDA PMID:26896675
- Smn (survival motor neuron): located in, IDA PMID:17353360; IEA
- bt (bent): located in, IDA PMID:16450058

Further genes annotated to more specific terms (47):
zip, mib2, zormin, CG42319, rols, Actn, Mlp84B, tn, Gpdh1, l(2)efl, Pldn, Mlp60A, fliI, Zasp52, fbp, ball, Ogdh, mbl, CG14207, STUB1, bsf, Pgk, Dld, FRG1, CG43707,
mask, Zasp67, rhea, CG5214, kon, Tpi, Dg, Act88F, stv, Ald1, DAAM, Zasp66, Msp300, Gapdh1, Lasp, cpa, NdufA3, Dys, CG1674, cher, dia, Pglym78

GO term: I band
A region of a sarcomere that appears as a light band on each side of the Z disc, comprising a region of the sarcomere where thin (actin) filaments are not overlapped by thick (myosin) filaments; contains actin, troponin, and tropomyosin; each sarcomere includes half of an I band at each end.
Identifier: GO:0031674
Synonyms: I disc; isotropic disc; J disc
Parent terms: is a cellular anatomical structure; part of sarcomere
Child terms with annotated genes: Z disc (50)
